Organism: Homo sapiens
Source: Enrichr library DepMap WG CRISPR Screens Broad CellLines 2019
Set type: genes whose CRISPR knockout reduces the fitness of a cancer cell line
Resource: https://depmap.org/

Genes (337):
ABCB10 ABT1 ACD ACLY ACSL3 ACTR3 ACTR5 ADNP ADSS2 ALDH18A1 ANKS6 APC ARF1 ARHGEF7 ARID2 ARMC6 ARPC2 ASF1A ASF1B ASNS ATIC ATMIN ATP5MC1 ATP5PF ATP6V0D1
ATXN7L3 BBLN BORCS8 BRAT1 BRD8 BTAF1 BTF3 C12orf56 C19orf25 C1orf74 C3orf38 C8orf33 CAMLG CAND1 CCDC6 CCP110 CD2BP2 CDK4 CEP152 CEP97 CHAMP1 CHD1 CHTF18 CIP2A CIT
CLK2 CMIP COA5 CRAMP1 CS CSH2 CTAGE9 CTBP2 CTC1 CTDNEP1 CTU1 CWC25 CYB5B CYFIP1 DCPS DDN DDX39B DEFB4A DET1 DFFB DHX29 DIAPH3 DNAJA1 DNAJB6 DNMT1
DOCK5 DOLPP1 DPH1 DPH2 DPH5 DPM1 DPM3 DPPA2 DPPA3 DPY30 DSCC1 E2F1 EAF1 EED EHMT1 EIF3J EIF4E2 ELMO2 ELOF1 ELOVL1 EMC2 EMC6 EML2-AS1 EPC1 EPC2
ERCC4 ESPN FAAP20 FBXO28 FBXW11 FDX1 FGFR1OP2 FLCN FLI1 FLII FOSL1 FOXK1 FOXM1 GAB2 GANAB GATAD1 GGNBP2 GGT1 GNPNAT1 GOLGA6L10 GOLGA6L6 GOLGA8N GON4L GPI GPR137C
GTF2H2 GTF3C3 H1-4 H2AC14 H2BC10 H2BC15 H4C12 HK2 ID1 ILK IMPDH1 INO80B IPO5 ITGAV ITGB5 JUN JUNB KCNA10 KDSR KIF18B KIF20A KLF5 KNTC1 KRAS KRTAP10-9
KXD1 LAMTOR1 LEMD2 LIG1 LIG3 LIMS1 LIN52 LPAR2 LUC7L2 MAEA MAP1LC3B MAPK1 MAPKAP1 MARCHF9 MARK2 MCM10 MDC1 MED15 MED23 MED24 MED25 MED27 MED31 MEMO1 MGAT1
MICOS13 MINDY2 MOGS MON2 MRPL22 MRPL23 MRPL44 MRPL46 MRPS28 MRPS30 MSL1 MTRNR2L1 MUS81 MXRA7 NBN NFATC2IP NIPBL NKX2-5 NSMCE4A NUP50 NXT1 OPA1 OR1E2 OR3A3 OR4N2
OST4 OVOL2 P2RY2 PABIR1 PABPC4 PAGR1 PAICS PARN PAXIP1 PBRM1 PCDHA4 PCM1 PCNX3 PDCL PDZK1IP1 PFAS PGLS PGM3 PGPEP1 PI4KB PLEKHN1 PMM2 PNISR POLE3 POLR1G
PRAMEF5 PRKCSH PRP4K PTMA PTPN1 PTRH1 PTTG1 PUM1 PXN QRICH1 RAB10 RAB18 RAD1 RAD54L RAF1 RANBP3 RAPH1 RBM33 RBSN RBX1 RELA RFC1 RFK RHEB RHPN1
RIF1 RPIA RRAGA RSU1 SAP130 SCYL1 SEPHS1 SGPP1 SHOC2 SLC25A22 SLC2A1 SLC4A5 SLMAP SLX9 SMARCA5 SMUG1 SNRPA SOX7 SPDYE1 SPG21 SPICE1 SREBF1 SSB STAMBP STK11
STN1 STRA13 SUCO SUDS3 SUPT20H SYNCRIP TADA1 TADA2B TAF12 TAF13 TAF3 TAF4 TAF5L TAF6L TAPT1 TBP TFAP4 TIPRL TLK2 TMED10 TMEM167A TMEM240 TMEM82 TOX4 TP73
TPM4 TRAPPC2L TREML2 TRIM28 TRIM49C TRIP13 TRIR TRMT10C TRMT6 TRMT61A TTC14 TVP23C UBE2C UBE2R2 UBIAD1 UCHL5 UMPS UPF3A USE1 USP14 USP17L5 UTP6 VDAC1 VPS39 VPS45
VPS4A VPS54 VPS72 WBP1L WDR59 WDTC1 XPOT YME1L1 YPEL1 YWHAZ ZEB1 ZNF24

Set: Hs 766T
